Mammalian disintegrin-metalloprotease (ADAM10)
Therapeutic Target Database, clinical trial target

Gene: ADAM10
Synonyms: Mammalian disintegrinmetalloprotease; MADM; Kuzbanian protein homolog; KUZ; Disintegrin and metalloproteinase domaincontaining protein 10; Disintegrin and metalloproteinase domain-containing protein 10; CDw156; CD156c; ADAM 10
Class: Peptidase
EC number: EC 3.4.24.81
Function: Responsible for the proteolytical release of soluble JAM3 from endothelial cells surface. Responsible for the proteolytic release of several other cell-surface proteins, including heparin-binding epidermal growth-like factor, ephrin-A2, CD44, CDH2 and for constitutive and regulated alpha-secretase cleavage of amyloid precursor protein (APP). Contributes to the normal cleavage of the cellular prion protein. Involved in the cleavage of the adhesion molecule L1 at the cell surface and in released membrane vesicles, suggesting a vesicle-based protease activity. Controls also the proteolytic processing of Notch and mediates lateral inhibition during neurogenesis. Responsible for the FasL ectodomain shedding and for the generation of the remnant ADAM10-processed FasL (FasL APL) transmembrane form. Also cleaves the ectodomain of the integral membrane proteins CORIN and ITM2B. Mediates the proteolytic cleavage of LAG3, leading to release the secreted form of LAG3. May regulate the EFNA5-EPHA3 signaling. Cleaves the membrane-bound precursor of TNF-alpha at '76-Ala-|-Val-77' to its mature soluble form.

Drugs by highest clinical status
Phase 1/2: Aderbasib (modulator)
Investigative: IAI-100 (inhibitor)
